Set: negative regulation of proteasomal protein catabolic process
Species: Homo sapiens
Database: Harmonizome dataset GO Biological Process Annotations
Description: Any process that stops, prevents or reduces the frequency, rate or extent of proteasomal protein catabolic process. (Gene Ontology, GO_1901799)
Link: http://amigo.geneontology.org/amigo/term/GO:1901799
Set type: biological process
Association: gene-biological process associations from curated gene annotations
Measurement: association by literature curation

Genes (61):
- ANAPC1 (anaphase promoting complex subunit 1)
- ANAPC10 (anaphase promoting complex subunit 10)
- ANAPC11 (anaphase promoting complex subunit 11)
- ANAPC2 (anaphase promoting complex subunit 2)
- ANAPC4 (anaphase promoting complex subunit 4)
- ANAPC5 (anaphase promoting complex subunit 5)
- ANAPC7 (anaphase promoting complex subunit 7)
- APC (APC regulator of Wnt signaling pathway)
- ATM (ATM serine/threonine kinase)
- ATRAID (all-trans retinoic acid induced differentiation factor)
- BAG5 (BAG cochaperone 5)
- BAG6 (BAG cochaperone 6)
- BUB1 (BUB1 mitotic checkpoint serine/threonine kinase)
- BUB1B (BUB1 mitotic checkpoint serine/threonine kinase B)
- BUB3 (BUB3 mitotic checkpoint protein)
- CCAR2 (cell cycle and apoptosis regulator 2)
- CDC16 (cell division cycle 16)
- CDC20 (cell division cycle 20)
- CDC23 (cell division cycle 23)
- CDC26 (cell division cycle 26)
- CDC27 (cell division cycle 27)
- CENPF (centromere protein F)
- CSNK2A1 (casein kinase 2 alpha 1)
- CSNK2A2 (casein kinase 2 alpha 2)
- DAB2IP (DAB2 interacting protein)
- FBXO5 (F-box protein 5)
- FHIT (fragile histidine triad diadenosine triphosphatase)
- GABARAPL2 (GABA type A receptor associated protein like 2)
- GIPC1 (GIPC PDZ domain containing family member 1)
- HFE (homeostatic iron regulator)
- HSP90AB1 (heat shock protein 90 alpha family class B member 1)
- KLHL22 (kelch like family member 22)
- MAD1L1 (mitotic arrest deficient 1 like 1)
- MAD2L1 (mitotic arrest deficient 2 like 1)
- MAD2L2 (mitotic arrest deficient 2 like 2)
- N4BP1 (NEDD4 binding protein 1)
- NELL1 (neural EGFL like 1)
- OPHN1 (oligophrenin 1)
- PARK7 (Parkinsonism associated deglycase)
- PBK (PDZ binding kinase)
- PLK1 (polo like kinase 1)
- PRKCG (protein kinase C gamma)
- PSMF1 (proteasome inhibitor subunit 1)
- PSMG2 (proteasome assembly chaperone 2)
- SENP1 (SUMO specific peptidase 1)
- SHH (sonic hedgehog signaling molecule)
- STIL (STIL centriolar assembly protein)
- SVIP (small VCP interacting protein)
- TAF9 (TATA-box binding protein associated factor 9)
- TEX14 (testis expressed 14, intercellular bridge forming factor)
- TLK2 (tousled like kinase 2)
- TPR (translocated promoter region, nuclear basket protein)
- TTK (TTK protein kinase)
- UBE2C (ubiquitin conjugating enzyme E2 C)
- UBE2D1 (ubiquitin conjugating enzyme E2 D1)
- UBE2E1 (ubiquitin conjugating enzyme E2 E1)
- UBXN1 (UBX domain protein 1)
- USP14 (ubiquitin specific peptidase 14)
- USP44 (ubiquitin specific peptidase 44)
- WAC (WW domain containing adaptor with coiled-coil)
- ZNF207 (zinc finger protein 207)
